rhombomere 3 neural fold
Mus musculus, Alliance of Genome Resources curated wild-type expression

Identifier: EMAPA:16299
Parent terms: is a rhombomere neural fold; part of rhombomere 3
Aspect: anatomical structure

Genes expressed here (1):
- Zeb1 (zinc finger E-box binding homeobox 1): (TS13, knock-in reporter) PMID:16598713
